gastrointestinal atresia
Homo sapiens, Harmonizome dataset HPO Gene-Disease Associations

Link: http://compbio.charite.de/hpoweb/showterm?id=HP:0002589
Set type: phenotype
Association: gene-phenotype associations by mapping disease genes to disease phenotypes
Measurement: association by data aggregation

Genes (17):
- CEP57 (centrosomal protein 57)
- CHD7 (chromodomain helicase DNA binding protein 7)
- DIS3L2 (DIS3 like 3'-5' exoribonuclease 2)
- EFTUD2 (elongation factor Tu GTP binding domain containing 2)
- ERCC4 (ERCC excision repair 4, endonuclease catalytic subunit)
- FGFR2 (fibroblast growth factor receptor 2)
- FOXF1 (forkhead box F1)
- HOXD13 (homeobox D13)
- ITGA6 (integrin subunit alpha 6)
- ITGB4 (integrin subunit beta 4)
- MYCN (MYCN proto-oncogene, bHLH transcription factor)
- NEK1 (NIMA related kinase 1)
- RFX6 (regulatory factor X6)
- RMRP (RNA component of mitochondrial RNA processing endoribonuclease)
- SALL1 (spalt like transcription factor 1)
- SEMA3E (semaphorin 3E)
- SOX2 (SRY-box transcription factor 2)
